microRNA set: intracellular protein transport
Species: Homo sapiens
Database: miEAA, miRPathDB GO Biological process mature

microRNAs (49):
- hsa-miR-1-3p
- hsa-miR-100-5p
- hsa-miR-1180-3p
- hsa-miR-125a-5p
- hsa-miR-125b-5p
- hsa-miR-126-3p
- hsa-miR-128-3p
- hsa-miR-1296-5p
- hsa-miR-149-5p
- hsa-miR-155-5p
- hsa-miR-15a-5p
- hsa-miR-15b-5p
- hsa-miR-16-5p
- hsa-miR-186-5p
- hsa-miR-193b-3p
- hsa-miR-195-5p
- hsa-miR-200a-3p
- hsa-miR-218-5p
- hsa-miR-22-3p
- hsa-miR-221-3p
- hsa-miR-222-3p
- hsa-miR-23a-3p
- hsa-miR-26a-5p
- hsa-miR-27a-3p
- hsa-miR-30a-3p
- hsa-miR-30a-5p
- hsa-miR-30c-5p
- hsa-miR-324-3p
- hsa-miR-331-3p
- hsa-miR-378a-3p
- hsa-miR-423-3p
- hsa-miR-423-5p
- hsa-miR-484
- hsa-miR-493-3p
- hsa-miR-497-5p
- hsa-miR-503-5p
- hsa-miR-517c-3p
- hsa-miR-550a-3p
- hsa-miR-5681a
- hsa-miR-582-5p
- hsa-miR-615-3p
- hsa-miR-652-3p
- hsa-miR-744-5p
- hsa-miR-877-3p
- hsa-miR-888-3p
- hsa-miR-92a-3p
- hsa-miR-93-5p
- hsa-miR-96-5p
- hsa-miR-99a-5p
